GO term: caveolin-mediated endocytosis
Species: Mus musculus
Database: Gene Ontology annotations
Description: An endocytosis process that begins when material is taken up into plasma membrane caveolae, which then pinch off to form endocytic caveolar carriers.
Identifier: GO:0072584
Synonyms: caveolae-dependent endocytosis; caveolae-mediated endocytosis; caveolin-dependent endocytosis
Parent terms: is a endocytosis; is a vesicle-mediated transport
Aspect: biological process
Evidence codes: IEA electronic annotation; IMP mutant phenotype; ISO sequence orthology; ISS sequence or structural similarity; TAS traceable author statement

Genes annotated directly (5):
- Cav1 (caveolin 1, caveolae protein): acts upstream of or within, IMP (has input Slc1a1) PMID:17715130 | involved in, IEA; ISO
- Mapk1 (mitogen-activated protein kinase 1): involved in, TAS PMID:19565474; IEA
- Mapk3 (mitogen-activated protein kinase 3): involved in, TAS PMID:19565474; IEA
- Mlc1 (megalencephalic leukoencephalopathy with subcortical cysts 1 homolog (human)): involved in, ISO; IEA
- Pacsin2 (protein kinase C and casein kinase substrate in neurons 2): involved in, ISS; IEA; ISO
